Pathway: BIOCARTA_WNT_PATHWAY
Species: Rattus norvegicus
Database: MSigDB C2, Enrichment Map gene sets
Note: members projected from human orthologs

Genes (22):
Apc, Axin1, Btrc, Ccnd1, Crebbp, Csnk2a1, Ctbp1, Ctnnb1, Dvl1, Fzd1, Gsk3b, Hdac1, Hnf1a, Map3k7, Myc, Nlk, Ppard, Ppp2ca, Smad4, Tle1, Wif1, Wnt1
